trait
Homo sapiens, Harmonizome dataset GeneRIF Biological Term Annotations

Set type: biological term
Association: gene-biological term associations from literature-supported statements describing functions of genes
Measurement: association by literature curation

Genes (182):
ABCB1, ABCB11, ACE, ADGRG1, ADIPOQ, ADRB2, AGER, AGPAT2, AHSG, AKR1B1, AKT1, ALB, ALK, AMY1A, AMY1B, AMY1C, ANGPTL3, ANXA7, APOA1, APOE, ASPNAT, BBS2, BCAM, BCL11A, BDNF,
BGLAP, BMPR2, BSCL2, CACNA1C, CALY, CD14, CD36, CFTR, CHN1, CHRNB4, CHRNG, CLCN1, CNOT3, CNR1, COMT, CREB1, CRP, CRX, CXCL8, CYP11B1, CYP11B2, CYP19A1, CYP2A6, CYP2D6, DBH,
DIO2, DRD1, DRD3, DRD4, DROSHA, DUOX2, EDN1, EDNRA, EDNRB, ENPP1, ERBB4, ESR1, F2RL3, F7, F8, FAAH, FGFR2, FMR1, FOXA2, G6PD, GATA4, GATA6, GCH1, GDNF, GJA1,
GJB2, GJB6, GLA, GPSM2, GRIN2B, GRN, GSK3B, HAVCR1, HBA1, HBA2, HBB, HBE1, HBFQTL4, HFE, HLA-DQB1, HLA-DRB1, HTR1A, HTR1B, HTR2A, HTR3A, ICAM1, IGAN1, IGF2, IL10, IL16,
IL6, IMPA1, IMPA2, INS, IRX4, ITGA3, ITGB4, KCNA1, KCNJ2, KCNQ1, KIT, KITLG, KLF14, KLK3, KRT14, LCT, LEP, LPA, LRP5, LRP8, LTBP2, MAOA, MAPK8, MAPT, MC2R,
MKKS, MMP9, MTPAP, NOS1, NPY, NR1H3, NR3C1, NR5A1, NTSR1, OCA2, OPRM1, OSBPL10, OXTR, PCSK9, PDXK, PDYN, PFKM, PHF11, PNMT, PNPLA2, POMC, PON1, PPARG, PRNP, PRPF31,
PTBP1, PTH, RET, RNF123, S100B, SCD, SLC16A1, SLC1A2, SLC2A1, SLC4A1, SLC6A3, SLC6A4, SOD1, SOX9, SRY, STAT6, TAS2R38, TGFBR1, TH, TLR1, TNF, TOR1A, TPH1, TPH2, TTR,
UGT1A1, USF1, VCAM1, VCL, VDR, VPS13C, XRCC1
